Organism: Homo sapiens
Source: singleCellBase
Tissue: Kidney

Markers, PMID 31303547 (7):
- EFNB2 (ephrin B2)
- DEPP1 (DEPP autophagy regulator 1)
- NOTCH4 (notch receptor 4)
- DLL4 (delta like canonical Notch ligand 4)
- UNC58
- CXCR4 (C-X-C motif chemokine receptor 4)
- ACVRL1 (activin A receptor like type 1)

Cell type: Arterial cells, Kidney
Papers: Generation of Human PSC-Derived Kidney Organoids with Patterned Nephron Segments and a De Novo Vascular Network
